# 23S rRNA pseudouridine(955/2504/2580) synthase activity

Organism: Escherichia coli K-12
Source: Gene Ontology annotations
Aspect: molecular function
Evidence codes: EXP inferred from experiment; IEA electronic annotation

Catalysis of the reaction: uridine(955/2504/2580) in 23S rRNA = pseudouridine(955/2504/2580) in 23S rRNA.

Genes annotated directly (1):
- rluC (23S rRNA pseudouridine(955/2504/2580) synthase): enables, EXP PMID:9660827; IEA

Identifier: GO:0160141
Parent terms: is a rRNA pseudouridine synthase activity
